Organism: Homo sapiens
Source: Enrichr library Rare Diseases AutoRIF ARCHS4 Predictions
Set type: genes associated with a disease
Resource: https://amp.pharm.mssm.edu/geneshot/

Genes (200):
MYOM2, TNNT1, TNNT3, MYOM1, TMOD4, FABP3, TXLNB, MYOT, HJV, NEXN, STAC3, ALPK3, SMPX, MYO18A, MYADML2, PGAM2, HRC, LRRC14B, PFKM, MYF6, FBP2, YBX3, ASB2, ACTN3, ANKRD2,
VGLL2, MYOZ2, BIN1, AK1, ABRA, HSPB6, NFE2L1, COQ8A, KCNJ12, ACTA1, MYH2, MYOZ3, CKMT2, ASB15, ACTN2, TNNI2, ART1, PEBP4, SLC25A4, CSRP3, MYH1, AMPD1, RRAD, MYH7, XIRP1,
PGM1, MYLK2, MYL1, CACNG1, LDHD, DES, USP13, TTN, PRKAG3, MB, C10orf71, UNC45B, PTP4A3, CA3, CALML6, PACSIN3, MYL11, HSPB7, ZBTB47, MYOM3, OBSCN, MYBPC2, PPP1R3A, KIF1C, ADPRHL1,
SCN4A, NMRK2, ASB11, PDLIM3, LRRC20, RP11-766F14.2, MSS51, KLHL40, TPM2, MYOZ1, ENO3, JPH2, CASQ2, SGCG, CMYA5, SYNM, MYL3, CAND2, DUSP13B, DUSP29, ATP2A1, CAVIN4, KBTBD12, LRRC39, MFN2,
SPEG, SGCA, YIPF7, GPD1L, ASB5, SYNPO, RPL7P3, FBXO40, CKM, SYPL2, WI2-1896O14.1, CACNA1S, MYPN, SNTA1, CH17-472G23.4, PLPP7, MAP4, CLCN1, TMEM38A, SLN, FXYD1, PROB1, TRDN, SMYD1, SH3BGR,
PPP1R3C, MYO18B, TCAP, GYS1, HSPB8, HHATL, FHL3, PDE4DIP, RBM24, LDB3, SRL, S100A1, SPTB, HSPB2-C11orf52, PDLIM5, KLHL41, ADSS1, XIRP2, DHRS7C, SHISA4, RP11-451G4.2, SLC41A1, SVIL, ASB10, APOBEC2,
PHKA1, ANKRD23, PERM1, CASQ1, LMOD2, CLIC5, KLHL31, STYXL2, SMCO1, UCP3, TNNC1, MYBPC1, TRIM63, TNNI1, SMTNL2, AGL, ART3, ACO2, LRRC2, NT5C1A, NEB, PPDPFL, FITM1, TACC2, NRAP,
JPH1, CTNNA3, PYGM, AC013461.1, OPTN, COX6A2, TNNC2, SMTNL1, OGDH, CAP2, ATP2A2, CORO6, RYR1, KLHL38, PLN, DCAF6, TMEM52, TRIM54, FYCO1, PFKFB1, TCEA3, RPL3L, SYNPO2L, FHL1, SEMA6C

Gene list: Spheroid body myopathy
